Organism: Homo sapiens
Source: Probes & Drugs

Targets (12):
- ALDH1A1 (aldehyde dehydrogenase 1 family member A1): biochemical pActivity 4.55
- ALOX15 (arachidonate 15-lipoxygenase): biochemical pActivity 4.8
- FBXO3 (F-box protein 3): biochemical pActivity 4.8
- FFP: biochemical pActivity 4.45
- HPGD (15-hydroxyprostaglandin dehydrogenase): biochemical pActivity 4.55
- HSD17B10 (hydroxysteroid 17-beta dehydrogenase 10): biochemical pActivity 5.5
- KDM4E (lysine demethylase 4E): biochemical pActivity 4.45
- KMT2A (lysine methyltransferase 2A): biochemical pActivity 4.6
- MAPT (microtubule associated protein tau): biochemical pActivity 4.6
- MEN1 (menin 1): biochemical pActivity 4.6
- TGR: biochemical pActivity 4.3
- TSHR (thyroid stimulating hormone receptor): biochemical pActivity 5.5

Compound: WAY-299412
